Disease: pulmonary neuroendocrine tumor
Species: Homo sapiens
Database: Alliance of Genome Resources disease annotations
Identifier: DOID:5410
Parent terms: is a lung cancer
Evidence codes: IEP expression pattern

Associated genes (2):
- RNASET2 (ribonuclease T2): marker, IEP PMID:29763721
- SRSF2 (serine and arginine rich splicing factor 2): marker, IEP PMID:23518498
